Organism: Mus musculus
Source: Mouse Genome Informatics, Mammalian Phenotype annotations of single-gene genotypes

Genes whose perturbation gives this phenotype (6):
- Npc1 (NPC intracellular cholesterol transporter 1): Npc1<m1N>/Npc1<m1N> PMID:18160655
- Abcg1 (ATP binding cassette subfamily G member 1): Abcg1<tm1Dgen>/Abcg1<tm1Dgen> PMID:16054053
- Npc2 (NPC intracellular cholesterol transporter 2): Npc2<tm1Plob>/Npc2<tm1Plob> PMID:23843985
- Gprasp3 (G protein-coupled receptor associated sorting protein family member 3): Tmem241<em1Blsg>/Tmem241<em1Blsg> PMID:37890669
- Neu4 (sialidase 4): Neu4<tm1Avps>/Neu4<tm1Avps> PMID:18270209
- Adgrf5 (adhesion G protein-coupled receptor F5): Adgrf5<tm1.2Bstc>/Adgrf5<tm1.2Bstc> PMID:23684610

Phenotype: increased lung cholesterol level
greater than normal amount in the lung of the principal sterol of vertebrates and the precursor of many steroids, including bile acids and steroid hormones; it is a component of the plasma membrane lipid bilayer and of plasma lipoproteins and can be found in all animal tissues
Identifier: MP:0031632
Synonyms: elevated lung cholesterol level; elevated pulmonary cholesterol level; increased pulmonary cholesterol level
Parent terms: is a increased cholesterol level; is a abnormal lung cholesterol level
